# LUMATEPERONE

Organism: Homo sapiens
Source: DGIdb

Targets (4):
- SLC6A4 (solute carrier family 6 member 4): inhibitor; ChEMBL, GuideToPharmacology, TTD, TdgClinicalTrial
- HTR2A (5-hydroxytryptamine receptor 2A): inhibitor; ChEMBL, GuideToPharmacology, TTD, TdgClinicalTrial
- PPP1R1B (protein phosphatase 1 regulatory inhibitor subunit 1B): TdgClinicalTrial
- DRD2 (dopamine receptor D2): inhibitor; ChEMBL, GuideToPharmacology, TdgClinicalTrial
